Transcription factor: Bhlha15 (basic helix-loop-helix family, member a15) (part 3 of 4)
Species: Mus musculus
Database: UniBind robust binding sites
Method: ChIP-seq peaks with a well-placed motif match, within 1000 bases of a transcription start site; from most of the collection's experiments

Genes with a site, most supported first, continued:
Amdhd2, Tbc1d24, ENSMUSG00000085185, Tedc2, Ccnf, Abca3, Eci1, Pgp, Mlst8, ENSMUSG00000080342, Tsc2, Nthl1, Nherf2, Npw, Noxo1, Gfer, Tbl3, Rpl3l, Hs3st6, Hagh, Fahd1, Igfals, Mrps34, Eme2, Nme3,
Mapk8ip3, Jpt2, Telo2, Clcn7, Ccdc154, Percc1, Unkl, Tsr3, Gnptg, Cacna1h, Tekt4, Sox8, Cerox1, Chtf18, Rpusd1, Ciao3, Haghl, Antkmt, Metrn, Gm50367, Fbxl16, Jmjd8, Stub1, Rhot2, Wdr90,
Mcrip2, Mettl26, Rab40c, Gm16278, Pigq, D630044L22Rik, Capn15, 1700022N22Rik, Rab11fip3, Decr2, Nme4, Pgap6, Pdia2, Arhgdig, Rgs11, Luc7l, Neurl1b, Crebrf, Phf1, Cuta, Ggnbp1, Bak1, Itpr3, Itpr3os, Gm49773,
Smim29, ENSMUSG00000116884, Nudt3, Gm49741, Rps10, ENSMUSG00000087387, Gm49804, Pacsin1, ENSMUSG00000086485, Ilrun, Bltp3a, Taf11, Def6, Gm49874, ENSMUSG00000002250, Rpl10a, Gm49889, Tead3, Tulp1, ENSMUSG00000088022, ENSMUSG00000117084, Fkbp5, Clps, Lhfpl5, Slc26a8,
Brpf3, Gm49864, Stk38, Srsf3, Gm16196, Trp53cor1, Gm18271, Cpne5, BC004004, ENSMUSG00000117592, Pim1, Gm26885, Tbc1d22b, Tmem217, Tmem217b, Gm28052, Gm20161, Mdga1, ENSMUSG00000086534, Zfand3, Gm50019, ENSMUSG00000117962, Btbd9, Glo1, Abcg1,
Tff2, Slc37a1, ENSMUSG00000118295, Pde9a, Wdr4, Gm50103, Ndufv3, Pknox1, ENSMUSG00000093323, Gm50108, Cbs, Gm49999, ENSMUSG00000088406, Hsf2bp, Rrp1b, ENSMUSG00000097305, Ephx3, Brd4, Gm26549, Akap8, Wiz, ENSMUSG00000084600, A530088E08Rik, Cyp4f17, Zfp871,
ENSMUSG00000091968, Zfp799, Gm50050, Zfp870, Zfp563, Cd320, Kifc1, Daxx, BC051226, Rgl2, Rps18, Vps52, H2-K2, H2-K1, Ring1, Mir219a-1, Gm26940, Mir219c, Brd2, Tap1, Psmb9, Tap2, Gm20496, ENSMUSG00000081512, Gm20462,
Rnf5, Agpat1, Ppt2, Gm20460, C2, Ehmt2, Hspa1b, Lsm2, ENSMUSG00000073415, Vars1, Vwa7, Clic1, Ddah2, D17H6S53E, Gm20522, Gm17705, Atp6v1g2, Nfkbil1, H2-D1, H2-Q1, H2-Q2, H2-Q3, H2-Q10, Vars2, Ddr1,
ENSMUSG00000087443, Abcf1, Gnl1, Prr3, Gm20508, ENSMUSG00000073405, BC023719, 2410017I17Rik, H2-T7, ENSMUSG00000092289, Gm20478, H2-T5, ENSMUSG00000092374, ENSMUSG00000092317, Rpp21, Gm20452, Rnf39, H2-M5, Or14q1-ps1, Cd2ap, Tnfrsf21, ENSMUSG00000117011, Adgrf1, Slc25a27, Cyp39a1,
Rcan2, Enpp4, Clic5, Runx2, ENSMUSG00000073394, Cdc5l, B230354K17Rik, Aars2, Nfkbie, Slc35b2, Hsp90ab1, Gm16172, Mrpl14, Tmem63b, 1600014C23Rik, F630040K05Rik, ENSMUSG00000117287, Mrps18a, Rsph9, Mad2l1bp, Gtpbp2, Polh, Xpo5, Polr1c, Yipf3,
Lrrc73, Dlk2, Abcc10, Slc22a7, Dnph1, Ptk7, Cul7, Mea1, Klhdc3, Ppp2r5d, Pex6, Gnmt, Cnpy3, Ptcra, ENSMUSG00000089208, AI661453, Cimip3, Tfeb, Foxp4, ENSMUSG00000021545, Nfya, Oard1, Lrfn2, Daam2, Dazl,
Plcl2, Tbc1d5, ENSMUSG00000103753, Rab5a, Sgo1, Ckb-ps2, Sult1c2, Sult1c2-ps1, Mpnd, Sema6b, Dpp9, Znrf4, Micos13, Rpl36, Ranbp3, Nrtn, Clpp, Alkbh7, Crb3, Slc25a23, Tubb4a, Trip10, Vav1, Nudt12, Fbxl17,
Gm49866, Vapa, Rab31, Ralbp1, Gm49871, ENSMUSG00000117335, Twsg1, Ndufv2, Washc1, Ddx11, Rab12, Gm36201, L3mbtl4, Gm17921, Zbtb14, ENSMUSG00000117069, ENSMUSG00000073374, ENSMUSG00000117053, ENSMUSG00000097282, Gm9320, Myl12b, Myl12a, Gm49909, Smchd1, Spdyaos,
Lclat1, Gm25406, Ehd3, Slc30a6, Yipf4, Ttc27, Crim1, ENSMUSG00000117648, Strn, Eif2ak2, Cebpzos, Qpct, Cyp1b1, Gm37555, Gm49985, Atl2, Ttc39d, Arhgef33, Gm10190, Sos1, Map4k3, ENSMUSG00000054957, Thumpd2, Pkdcc, Rpl21-ps7,
Mta3, C430042M11Rik, ENSMUSG00000117446, Plekhh2, Abcg8, Six3, Gm28528, Six2, Prkce, Epas1, Rhoq, ENSMUSG00000117628, Mcfd2, ENSMUSG00000117486, Kcnk12, Msh6, Fbxo11, Foxn2, Ppp1r21, Nrxn1, Jcad, Zfp438, ENSMUSG00000063087, Arhgap12, Kif5b,
ENSMUSG00000117519, Epc1, Mir1893, Gm28529, Gm18763, ENSMUSG00000092097, Usp14, Rock1, Esco1, Gata6, Rbbp8, Gm50069, Cables1, ENSMUSG00000097440, Mir1901, Gprasp3, Riok3, Rmc1, Npc1, Lama3, Ttc39c, Gm50063, Cabyr, Zfp521, Kctd1,
Dsc2, B4galt6, Rnf125, Garem1, Zfp397, Zfp24, Ino80c, Galnt1, Slc39a6, Elp2, Mocos, Fhod3, ENSMUSG00000054745, Celf4, Slc25a46, ENSMUSG00000092124, Sap130, Ammecr1l, Wdr33, Bin1, ENSMUSG00000097413, Epb41l4a, Apc, Pkd2l2, Cdc23,
Fam53c, Kdm3b, Egr1, Ctnna1, Matr3, Prob1, Spata24, Gm50318, Cxxc5, ENSMUSG00000100320, Gm50399, Gm41693, Pura, Cystm1, Pfdn1, Hbegf, Ankhd1, Ndufa2, Ik, Wdr55, Hars1, Hars2, Pcdhb1, Taf7, Pcdhga5,
Pcdhga6, Pcdhgb6, Pcdhgb7, BC037039, Pcdhgc4, Diaph1, Rell2, Fchsd1, Pcdh1, ENSMUSG00000089983, Gnpda1, Spry4, ENSMUSG00000118257, Fgf1, Arhgap26, Gm15334, Nr3c1, Gm50397, Yipf5, Prelid2, Rbm27, Gm4013, Gpr151, Ppp2r2b, Dpysl3,
ENSMUSG00000118074, Trim36, ENSMUSG00000103616, Pggt1b, Ccdc112, ENSMUSG00000046487, Ticam2, Atg12, Sema6a, Dmxl1, Tnfaip8, ENSMUSG00000086600, Hsd17b4, Lox, Gm50457, Snx2, Ppic, Prdm6, ENSMUSG00000104521, Gramd2b, Phax, Aldh7a1, Lmnb1, Marchf3, C330018D20Rik,
Prrc1, Slc12a2, Fbn2, Isoc1, Chsy3, Rbm22, Synpo, Ndst1, Arsi, Camk2a, Ppargc1b, Csnk1a1, Bvht, Pcyox1l, Afap1l1, Ablim3, Gm37774, Fbxo38, Spink10, Napg, Gm22210, Txnl1, Wdr7, Fech, Nars1,
Atp8b1, Gm50352, Nedd4l, ENSMUSG00000114210, Gm22567, Malt1, Sec11c, Grp, Rax, Lman1, Ccbe1, Gm15958, Gnal, Mppe1, Impa2, Cidea, B430212C06Rik, Afg3l2, Psmg2, Cep76, Ldlrad4, ENSMUSG00000117889, Mbd2, Smad4, Cxxc1,
Mbd1, Acaa2, ENSMUSG00000088689, Gm23119, Lipg, Smad7, Gm20544, Ctif, Zbtb7c, St8sia5, ENSMUSG00000073532, Ark2n, ENSMUSG00000056682, A330094K24Rik, Haus1, ENSMUSG00000090451, Setbp1, Pard6g, Naa12, Txnl4a, Hsbp1l1, Slc66a2, Kcng2, D330025C20Rik, Nfatc1,
Sall3, Galr1, Mbp, Gm30889, Zfp516, Neto1, Gm50384, Socs6, Gm45871, Tesmin, Lrp5, Tcirg1, Ndufs8, Aldh3b1, Unc93b1, Acy3, ENSMUSG00000024869, Gm16312, Nudt8, 4833408A19Rik, Ndufv1, Gstp1, Cdk2ap2, Coro1b, Rps6kb2,
ENSMUSG00000097233, Clcf1, Pold4, Ssh3, Ankrd13d, Grk2, Kdm2a, Rhod, A930001C03Rik, Syt12, Lrfn4, Top6bl, Rbm14, Gm21992, Ctsf, Actn3, Zdhhc24, Mrpl11, B4gat1, Gm50388, Brms1, Rin1, Yif1a, Rab1b, Klc2,
ENSMUSG00000117710, Pacs1, ENSMUSG00000118263, Sart1, ENSMUSG00000117959, Tsga10ip, 4930481A15Rik, Drap1, AI837181, Fosl1, Cfl1, Snx32, Ovol1, Rnaseh2c, Rela, Sipa1, Mir6987, Znrd2, Gm50387, ENSMUSG00000043488, Slc25a45, Dpf2, Gm42067, Cdc42ep2, Pola2,
Capn1, Mir6988, Mrpl49, Fau, Znhit2, Tm7sf2, Sac3d1, Snx15, Ppp2r5b, Mir192, Mir194-2, Ehd1, Gm14963, Cdc42bpg, Men1, Map4k2, Mir6989, Pygm, Rasgrp2, Nrxn2, Gm14965, ENSMUSG00000052188, Rps6ka4, Esrra, Kcnk4,
Gpr137, Bad, Plcb3, Ppp1r14b, Fkbp2, Dnajc4, Nudt22, Trpt1, Macrod1, Otub1, Naa40, Rcor2, Spindoc, ENSMUSG00000099923, Zfta, Plaat3, Lgals12, Plaat5, ENSMUSG00000118280, Chrm1, Slc3a2, Gm25855, ENSMUSG00000108414, Wdr74, Stx5a,
Tex54, Tmem179b, Taf6l, Zbtb3, Bscl2, Uqcc3, Mta2, Ahnak, Incenp, ENSMUSG00000118100, Gm50324, Fen1, Tmem258, Dagla, Syt7, Lrrc10b, Sdhaf2, Cpsf7, Tmem216, Ddb1, Tkfc, Vwce, Tmem132a, Tmem109, Prpf19,
Mrpl16, Stx3, Or10q3, Fam111a, Or5b122, Tle4, Gna14, Foxb2, Gm50277, Gcnt1, Pcsk5, Ostf1, Nmrk1, D030056L22Rik, Gda, Cemip2, Klf9, Tjp2, Pip5k1b, ENSMUSG00000117979, Dock8, Glis3, Plpp6, Spata6l, Cdc37l1,
ENSMUSG00000100075, Ak3, Rcl1, Insl6, Plgrkt, Ric1, A930007I19Rik, Gm50373, Prkg1, ENSMUSG00000118329, Pten, Rnls, Stambpl1, Ch25h, Gm26902, Pank1, Htr7, Pcgf5, Gm47735, Ppp1r3c, A330032B11Rik, Cpeb3, Marchf5, Gm25268, ENSMUSG00000069554,
Rbp4, Fra10ac1, Slc35g1, Noc3l, Tbc1d12, Aldh18a1, Tctn3, Entpd1, Gm16027, Ccnj, Tll2, Frat1, Ankrd2, 4933411K16Rik, Sfrp5, Crtac1, Gm25216, Hps1, Gm16244, Cnnm1, Gm47936, Entpd7, Cutc, Cox15, Dnmbp,
Bloc1s2, Gm50323, Pax2, 1700039E22Rik, Sema4g, Mrpl43, Twnk, Lbx1, ENSMUSG00000100417, Fgf8, Npm3, Gm15491, Hps6, Pprc1, Pitx3, 4833438C02Rik, Cnnm2, Nt5c2, Ina, Pcgf6, Taf5, Calhm2, Neurl1a, Sh3pxd2a, Slk,
Sfr1, 1700054A03Rik, Mxi1, ENSMUSG00000118369, Dusp5, Gm50394, Shoc2, Bbip1, Adra2a, Tcf7l2, Casp7, Ccdc186, Trub1, Gfra1, 1810007D17Rik, Pnliprp1, Eno4, Shtn1, Slc18a2, Gm29261, Rab11fip2, ENSMUSG00000091378, ENSMUSG00000092655, Nanos1, Dennd10,
Prdx3, Grk5, Suv39h2, Frmd4a, Bend7, Phyh, Optn, Ccdc3, Camk1d, Sec61a2, ENSMUSG00000085818, Dhtkd1, ENSMUSG00000118578, Gm38386, Celf2, Taf3, ENSMUSG00000103570, Atp5f1c, Kin, Gm37975, Ankrd16, Itga8, Mindy3, Gm37565, C1ql3,
Vim, Hacd1, Gm13266, Cacnb2, ENSMUSG00000075525, ENSMUSG00000086340, Commd3, Ptf1a, Ptf1aos, ENSMUSG00000056329, ENSMUSG00000083777, Arhgap21, Gm13375, Enkur, Thnsl1, Gpr158, Abi1, Il1f10, Psd4, Arrdc1, Zmynd19, Dph7, Pnpla7, Mrpl41, Nsmf,
ENSMUSG00000092845, Nrarp, Nelfb, Tubb4b, Tprn, Tmem210, Lrrc26, Grin1os, Grin1, Uap1l1, Entpd2, Npdc1, Abca2, Clic3, Paxx, Ptgds, Lcn12, Bmyc, ENSMUSG00000087595, Tmem250, Lhx3, Gm27196, Gpsm1, Pmpca, Entr1,
Inpp5e, Sec16a, 0610009E02Rik, Notch1, Egfl7, Gm20532, Dipk1b, Snhg7os, Med22, Rpl7a, Gm23969, Surf2, Surf1, Surf4, Stkld1, Adamts13, Slc2a6, Rxra, Col5a1, ENSMUSG00000085766, Pierce1, Mrps2, Ralgds, Gtf3c5, Tsc1,
Ddx31, Gtf3c4, Cfap77, Ttf1, Setx, Ntng2, 6530402F18Rik, Med27, Coq4, Trub2, Slc27a4, Cercam, Odf2, Gle1, Sptan1, Set, Zdhhc12, Nup188, Dolk, Sh3glb2, Miga2, Dolpp1, Crat, Ptpa, Ier5l,
Gm32316, 1700001O22Rik, Asb6, Tor1b, Tor1a, BC005624, Usp20, Fnbp1, Gpr107, D330023K18Rik, Ass1, Abl1, Qrfp, Fibcd1, Aif1l, ENSMUSG00000090157, Ciz1, Dnm1, Gm13412, Ak1, Cdk9, Mir2861, Mir3960, 6330409D20Rik, Stxbp1,
ENSMUSG00000085397, Lrsam1, Rpl12, ENSMUSG00000085087, Ralgps1, Zbtb34, Lmx1b, Nron, Pbx3, Mapkap1, Hspa5, Psmd5, Cntrl, Stom, Ggta1, Rabgap1, Zbtb26, Zbtb6, Strbp, Gm44283, Dennd1a, Nek6, ENSMUSG00000095278, Psmb7, Olfml2a,
Wdr38, ENSMUSG00000085755, Rpl35, Ppp6c, Lrp1b, Qtman, ENSMUSG00000083866, Kif5c, ENSMUSG00000085357, Lypd6, Rbm43, Arl5a, A430018G15Rik, Arl6ip6, Prpf40a, Kcnj3, Gpd2, ENSMUSG00000054181, Acvr1c, Upp2, Pkp4, 5330411J11Rik, Tanc1, Pla2r1, Rbms1,
Tank, Tbr1, Scn3a, Scn2a, Cers6, Spc25, Lrp2, Fastkd1, Ppig, Phospho2, Cfap210, Klhl23, Ubr3, Erich2, Erich2os, Gad1, Gad1os, Gorasp2, Tlk1, Dcaf17, Mettl8, Cybrd1, Slc25a12, Hat1, Dlx2,
Itga6, Pdk1, ENSMUSG00000092851, Sp3, Ola1, Sp9, Chrna1os, Chn1os3, Atf2, Atp5mc3, Lnpk, ENSMUSG00000087205, Hoxd13, Hoxd3, ENSMUSG00000085015, ENSMUSG00000082152, Hnrnpa3, Gm24574, Agps, Ift70b, Pde11a, Rbm45, Plekha3, Sestd1, Cwc22,
Cerkl, Frzb, Nckap1, Nup35, Itgav, Selenoh, Zdhhc5, Slc43a1, Cnot12, Mtch2, Rapsn, Nr1h3, Ddb2, Ckap5, Ambra1, Gm9821, Mir6999, Dgkz, Creb3l1, Phf21a, Pex16, Mapk8ip1, Syt13, 4631405J19Rik, Tspan18,
Alx4, Ext2, Accs, Gm13889, Alkbh3, ENSMUSG00000075020, Api5, Lrrc4c, Fjx1, Slc1a2, Cd44, Apip, Pdhx, Gm13996, Nat10, Caprin1, Fbxo3, 4931422A03Rik, Cd59a, Hipk3, Gm13885, Cstf3, Pin1rt1, Qser1, Prrg4,
ENSMUSG00000098459, Them7, Elp4, Immp1l, Mpped2, Arl14ep, Kif18a, Lgr4, Fibin, Lpcat4, Katnbl1, Chrm5, Arhgap11a, Dph6, Gm13972, Cdin1, Gm13977, ENSMUSG00000103562, Gm25514, ENSMUSG00000099470, Fam98b, Gpr176, Srp14, Pak6, Knstrn,
Bahd1, Rpusd2, Rmdn3, Gm14137, Spint1, Vps18, Dll4, Gm14207, Chac1, Oip5os1, Itpka, Ltk, Tyro3, Mapkbp1, Ehd4, Capn3, Stard9, Cdan1, Tmem62, ENSMUSG00000105465, Tubgcp4, Zscan29, Ckmt1, Serf2, Wdr76,
Mfap1a, Frmd5, Ctdspl2, Mageb3, Sord, Duoxa1, Gatm, Spata5l1, Coxfa4l3, Slc30a4, ENSMUSG00000087017, Sema6d, Fbn1, Cep152, Shc4, Fgf7, Slc27a2, Usp8, Ap4e1, Blvra, Ncaph, Stard7, Dusp2, Adra2b, Fahd2a,
Kcnip3, Prom2, Mall, Gm14009, Gm29010, Anapc1, Mertk, Tmem87b, Fbln7, Chchd5, Slc20a1, Gm56350, Stk35, Gm28196, Nop56, Snord110, Cpxm1, Mrps26, 4930473A02Rik, Oxt, Ddrgk1, Itpa, Dnaaf9, Hspa12b, Adissp,
ENSMUSG00000087405, Cenpb, Spef1, Cdc25b, Mavs, Pank2, Prnp, Prn, Mcm8, Trmt6, Crls1, Gm14104, Fermt1, Ankef1, Gm36967, Snap25, Mkks, Slx4ip, Gm56450, Jag1, Ism1, ENSMUSG00000085071, Tasp1, Ndufaf5, Esf1,
Macrod2, Pcsk2, Pcsk2os1, Bfsp1, Dstn, Rrbp1, Gm5535, Snx5, Mgme1, Ovol2, ENSMUSG00000084837, Kat14, Pet117, Polr3f, Dzank1, Rbbp9, Smim26, Slc24a3, ENSMUSG00000083014, Crnkl1, Cfap61, Xrn2, ENSMUSG00000086509, Nkx2-2, 6430503K07Rik,
Foxa2, Nxt1, Gzf1, Napb, Cst3, Zfp120, Apmap, Ninl, Nsfl1c, Fkbp1a, ENSMUSG00000087433, Tmem74b, Psmf1, Angpt4, Srxn1, Csnk2a1, Tbc1d20, Rbck1, Trib3, Sox12, Rem1, H13, Pdrg1, Hck, Pofut1,
Plagl2, Kif3b, Asxl1, 2500004C02Rik, Nol4l, ENSMUSG00000079001, Commd7, Dnmt3b, ENSMUSG00000079000, Mapre1, Efcab8, Bpifa3, Bpifa1, Bpifb5, 1700003F12Rik, Actl10, Pxmp4, Zfp341, ENSMUSG00000097602, Chmp4b, Eif2s2, Ahcy, ENSMUSG00000109877, 2310005A03Rik, Itch,
Dynlrb1, Map1lc3a, Trp53inp2, Ggt7, Trpc4ap, Procr, Mmp24os1, Eif6, Gm16098, Cep250, Spag4, Cpne1, Rbm12, Gm28036, Nfs1, Romo1, Cnbd2, Scand1, Epb41l1, Gm14169, Tgif2, 5730471H19Rik, Dsn1, Rbl1, ENSMUSG00000077990,
Tti1, Rprd1b, Tgm2, Mir7685, Gm23925, Snhg11, Gm14201, Ralgapb, Ppp1r16b, Sack1d, Mafb, Top1, Plcg1, Gm16751, Emilin3, Ptprt, 9430021M05Rik, L3mbtl1, Mybl2, Gm11454, Oser1, Gdap1l1, ENSMUSG00000053353, Ttpal, Pkig,
Ada, Ccn5, Rims4, Ywhab, Stk4, Gm11455, Rbpjl, Matn4, Sdc4, Sys1, Gm14302, Gm20458, Dbndd2, Gm24473, Snx21, Acot8, Zswim3, Zswim1, Ctsa, Neurl2, Pcif1, Zfp335os, Slc12a5, Ncoa5, Elmo2,
Zfp663, Slc2a10, Zmynd8, ENSMUSG00000085274, Gm11468, Prex1, Arfgef2, Cse1l, Stau1, Ddx27, Kcnb1, 1110018N20Rik, B4galt5, Slc9a8, Rnf114, Snai1, Gm11476, Gm11475, ENSMUSG00000085914, Gm20431, Peds1, Cebpb, Ptpn1, Ripor3, Gm14236,
Pard6b, Gm52960, ENSMUSG00000087648, Adnp, Atp9a, Zfp64, Tshz2, Cyp24a1, Pfdn4, Gm16796, Gm14641, Mims2, Tfap2c, ENSMUSG00000087442, Ankrd60, Rab22a, Ppp4r1l-ps, Vapb, Npepl1, Gnas, Gm20721, Nelfcd, Atp5f1e, Prelid3b, Sycp2,
Ppp1r3d, Fam217b, Cdh4, Lsm14b, Mtg2, Gm17180, Hrh3, Osbpl2, Lama5, Rps21, Mir3091, Rbbp8nl, Gata5, Ntsr1, Ogfr, Dido1, Mir124a-3, ENSMUSG00000098051, Arfgap1, Ppdpf, Gmeb2, Zgpat, Arfrp1, Lime1, Zbtb46,
Dnajc5, Uckl1, Zfp512b, Samd10, Rgs19, Polr3k, Pex2, ENSMUSG00000096384, Pkia, Hey1, Mrps28, Zfp704, Pag1, Zfand1, Snx16, Lrrcc1, Rbis, Bhlhe22, Cyp7b1, Pde7a, ENSMUSG00000048106, Hps3, Gyg1, Gm43672, Ect2,
1700125G22Rik, Nceh1, Tnik, Egfem1, Mecom, ENSMUSG00000085702, Actrt3, Mynn, Sec62, ENSMUSG00000097786, Gpr160, Zmat3, Pik3ca, Actl6a, Ndufb5, Mrpl47, Dnajc19, Sox2, Mccc1, Mccc1os, Acad9, Anxa5, 1810062G17Rik, Mir7009, Smim43,
Ccna2, Bltp1, Cetn4, Bbs12, Gm43439, Afg2a, Nudt6, Spry1, Gm42922, Gm5148, Fat4, Intu, Plk4, Mfsd8, Abhd18, Gm2011, 6430590A07Rik, Jade1, Pcdh10, 2610316D01Rik, Slc7a11, Gm24503, Noct, 4930577N17Rik, Elf2,
Mgarp, Ndufc1, Naa15, Rab33b, Gm38160, 5031434O11Rik, Gm38200, Setd7, Maml3, Gm38034, ENSMUSG00000103454, Frem2, ENSMUSG00000105444, Trpc4, Exosc8, Alg5, Rfxap, Spart, Mab21l1, Nbea, Commd2, Pfn2, Selenot, Med12l, Gm43570,
P2ry1, ENSMUSG00000102564, Arhgef26, ENSMUSG00000103905, Miso1, Gmps, Kcnab1, Ssr3, ENSMUSG00000048916, Tiparp, 4931440P22Rik, ENSMUSG00000103620, Gfm1, Lxn, Rarres1, Schip1, 1110032F04Rik, Gm17641, Trim59, Ppm1l, Sptssb, Pdcd10, Golim4, Gm37256, Gm24150,
Rapgef2, 6430573P05Rik, Fnip2, ENSMUSG00000103564, Ppid, Gucy1b1, Sfrp2, Tlr2, Tmem131l, Trim2, Fhdc1, Tmem154, Glt28d2, Gm37240, ENSMUSG00000106508, Prss48, Sh3d19, Lrba, Arhgef11, ENSMUSG00000093230, Insrr, Prcc, Hdgf, Nes, Bcan,
Naxe, Mef2d, ENSMUSG00000097428, Rhbg, Tmem79, Smg5, Lmna, Mex3a, Mir1905, Lamtor2, Ash1l, Dap3, Rusc1, Pklr, Hcn3, Entrep3, ENSMUSG00000086718, Thbs3, Mtx1, Efna1, ENSMUSG00000086389, Adam15, Zbtb7b, Gm15417, Pygo2,
Pmvk, Chrnb2, Ube2q1, 4632404H12Rik, Il6ra, Gm42809, Atp8b2, Ltap1, Ubap2l, Gm53012, Jtb, Slc39a1, Crtc2, Dennd4b, Gatad2b, ENSMUSG00000105350, Npr1, Ilf2, S100a16, S100a3, ENSMUSG00000106117, S100a11, Them4, Gm43743, Lingo4,
Tdrkh, ENSMUSG00000097515, Gm42463, Mrpl9, Oaz3, Riiad1, Tuft1, ENSMUSG00000085250, BC021767, Cgn, Pi4kb, ENSMUSG00000084846, ENSMUSG00000085956, Tmod4, Sema6c, Gabpb2, Gm16740, Cers2, ENSMUSG00000093424, Mcl1, Adamtsl4, Tars2, Prpf3, Gm26594, Ciart,
Otud7b, Bola1, H2ac21, H2ac20, Gm15444, ENSMUSG00000106431, Gm42743, Gm20628, H2bc18, Lix1l, 6330549D23Rik, Pex11b, Gm42957, Rpl21-ps11, Ankrd35, Nudt17, Gphr, Gja5, Acp6, Bcl9, Fmo5, Pde4dip, Sec22b, Gm15999, Zfp697,
ENSMUSG00000085121, Tbx15, Gdap2, Wdr3, Tent5c, ENSMUSG00000053957, Gm12485, Gm43463, Ttf2, Ptgfrn, Igsf3, Atp1a1, Slc22a15, Ngf, Tspan2, Tspan2os, Sycp1, Csde1, Bcas2, Syt6, Lrig2, ENSMUSG00000105659, Slc16a1, Tafa3, Mov10,
St7l, Capza1, Wnt2b, ENSMUSG00000105355, Kcnd3, Kcnd3os, Inka2, 2010016I18Rik, Kcna3, Kcna2, A630076J17Rik, Alx3, Strip1, ENSMUSG00000078604, Gstm5, 4933431E20Rik, Ampd2, Gm12500, Atxn7l2, Sypl2, ENSMUSG00000105961, Psma5, ENSMUSG00000085102, Gm43099, Celsr2,
Tmem167b, Wdr47, Eeig2, Slc25a24, Gm19391, Vav3, Gpr88, Cdc14a, Rtca, Sass6, Trmt13, ENSMUSG00000093054, Snx7, Mir137, ENSMUSG00000093000, ENSMUSG00000097311, ENSMUSG00000104178, Dpyd, Ptbp2, ENSMUSG00000106455, Gm42928, Gm42929, Slc44a3, Gclm, Bcar3,
Fnbp1l, Pde5a, Arln, 4933405D12Rik, Synpo2, Sec24d, Mettl14, Arsj, Gm43009, Ank2, Tifa, Ap1ar, Pitx2, Casp6, Mcub, Gm42663, Etnppl, Hadh, Cyp2u1, ENSMUSG00000097761, Gm43116, Ints12, Gstcd, Arhgef38, Tet2,
Gm42567, Mir1895, ENSMUSG00000097911, Cenpe, Manba, Nfkb1, 4933401H06Rik, H2az1, ENSMUSG00000105676, Dapp1, Adh4, Metap1, Eif4e, Mir1956, Gm43723, Tspan5, Bmpr1b, Gtf2b, Gm42705, Gm43445, Lmo4, Selenof, Hs2st1, Sh3glb1, Clca3a1,
Odf2l, Znhit6, Ccn1, ENSMUSG00000097183, 2410004B18Rik, Syde2, Lpar3, Ssx2ip, Ctbs, Spata1, Gng5, Rpf1, ENSMUSG00000048652, Prkacb, Adgrl2, Gipc2, ENSMUSG00000097293, Miga1, Pigk, Lhx8, Erich3, Lrriq3, Fpgt, Ptger3, Ankrd13c,
Srsf11, Lrrc7, Wls, Tmem68, Tgs1, Lyn, Plag1, Chchd7, Bpnt2, Fam110b, Ubxn2b, Nsmaf, Gm11803, Ca8, Rab2a, Gdf6, Cfap418, Plekhf2, Ndufaf6, Trp53inp1, Ccne2, Ints8, Esrp1, Pdp1, 1700123M08Rik,
ENSMUSG00000085027, Triqk, Runx1t1, Gm11844, Tmem64, Decr1, ENSMUSG00000089090, Wwp1, ENSMUSG00000086071, Ggh, Nkain3, Pou3f2, Klhl32, Ndufaf4, ENSMUSG00000046219, Gm11906, Ufl1, Bach2, Casp8ap2, Ankrd6, Srsf12, Pnrc1, Akirin2, Zfp292, Mob3b,
C9orf72, ENSMUSG00000084828, Lingo2, Tzmp1, Topors, Ndufb6, ENSMUSG00000082008, Dnaja1, Mir207, Nfx1, Ube2r2, Gm26049, Dcaf12, Rpp25l, Arid3c, Sigmar1, Il11ra1, Ccl27a, Phf24, Dnajb5, Fancg, Pigo, Unc13b, Cd72, Ccdc107,
Rmrp, Ca9, ENSMUSG00000087142, Tpm2, Gba2, Rgp1, ENSMUSG00000092675, Hint2, Reck, Glipr2, Clta, Rnf38, Melk, Gm12493, Grhpr, Zbtb5, 1700055D18Rik, Tomm5, Frmpd1, Trmt10b, Exosc3, Slc25a51, ENSMUSG00000088892, Gm829, Tdrd7,
Tmod1, Foxe1, ENSMUSG00000087383, Nans, Trim14, Gm16731, Coro2a, Tbc1d2, Anks6, Tgfbr1, Erp44, Invs, Plppr1, Rnf20, Lexis1, Slc44a1, Fktn, Tmem38b, Gm12506, Elp1, Abitram, Ctnnal1, Tmem245, Frrs1l, Gm12530,
ENSMUSG00000085654, Ptpn3, ENSMUSG00000073846, Txn1, Lpar1, Ptbp3, ENSMUSG00000046145, Hsdl2, Inip, Slc31a1, Bspry, Hdhd3, Rgs3, Kif12, Akna, Tnfsf15, Tnc, Trim32, ENSMUSG00000088367, Megf9, Dmac1, Ptprd, ENSMUSG00000089338, Nfib, Gm11266,
Zdhhc21, Ttc39b, Snapc3, Psip1, Ccdc171, ENSMUSG00000086413, Rraga, Plin2, Dennd4c, Mllt3, Gm12631, Focad, ENSMUSG00000073809, Gm13286, ENSMUSG00000086074, ENSMUSG00000094498, Gm13283, Gm49890, Mtap, Cdkn2a, Cdkn2b, Dmrta1, Elavl2, Tusc1, Junos,
ENSMUSG00000085835, ENSMUSG00000084939, Fggy, Hook1, 9530080O11Rik, Cyp2j6, Cyp2j9, Nfia, 0610025J13Rik, Gm12846, L1td1, Kank4, Atg4c, Foxd3, ENSMUSG00000092763, Alg6, ENSMUSG00000084478, Pgm1, Cachd1, E130102H24Rik, Ak4, Oma1, Fyb2, ENSMUSG00000083791, Plpp3,
Usp24, Pcsk9, Ttc22, Gm12746, Ssbp3, Cyb5rl, Mrpl37, Cdcp2, Tmem59, Tceanc2, Lrrc42, Ift25, Glis1, ENSMUSG00000092723, Czib, Cpt2, Podn, Echdc2, Zyg11b, Rab3b, Mir761, Rnf11, 9630013D21Rik, Cdkn2c, Agbl4,
Spata6, Gm12818, Trabd2b, Gm12830, Gm23230, Foxd2, Foxd2os, Pdzk1ip1, Atpaf1, Faah, Lurap1, Gm12951, ENSMUSG00000028698, Gpbp1l1, C530005A16Rik, Nasp, Tesk2, Hpdl, Zswim5, Urod, Eif2b3, Btbd19, Gm12828, Dmap1, Slc6a9,
Gm17114, B4galt2, Gm12841, Artn, Kdm4a, Hyi, Med8, Szt2, Elovl1, Cdc20, Or10ak11, Gm12868, P3h1, AU022252, Ybx1, Gm37817, Ppcs, Zmynd12, Rimkla, Edn2, Foxo6, Scmh1, Ctps1, Cited4, Nfyc,
Exo5, Zfp69, Smap2, Col9a2, Rlf, ENSMUSG00000083679, Mfsd2a, ENSMUSG00000086443, Mycl, Ppie, Hpcal4, Nt5c1a, Pabpc4, Bmp8a, ENSMUSG00000087307, Ndufs5, Akirin1, ENSMUSG00000084757, Pou3f1, ENSMUSG00000098760, Utp11, Inpp5b, Mir698, Gm12915, Mtf1,
Meaf6, Gm12932, Zc3h12a, Oscp1, Mnmip1, Map7d1, Trappc3, Adprs, Ago3, Ago1, Ago4, 5730409E04Rik, Tfap2e, Sfpq, Tmem35b, Dlgap3, Gja4, Gjb4, Phc2, Zfp362, 1700086P04Rik, Rbbp4, Zbtb8os, Zbtb8a, Zbtb8b,
Tssk3, Fam229a, Marcksl1, Fam167b, Tmem234, Eif3i, Iqcc, Txlna, Kpna6, Khdrbs1, Hcrtr1, Tinagl1, Serinc2, Fabp3, ENSMUSG00000073752, Zcchc17, Snrnp40, Sdc3, Srsf4, Tmem200b, Gm50475, Epb41, ENSMUSG00000070717, Ythdf2, Taf12,
Snora16a, Snhg12, ENSMUSG00000105911, Rcc1, Sesn2, Dnajc8, Eya3, Xkr8, Smpdl3b, Themis2, Ppp1r8, Stx12, Gm13033, Fam76a, Fgr, Ahdc1, Wasf2, Cd164l2, Wdtc1, Slc9a1, Mir5122, Tent5b, Trnp1, Kdf1, Nr0b2,
Gm29942, Rps6ka1, Hmgn2, Lin28a, Gm13061, Sh3bgrl3, Zfp593, Pdik1l, Slc30a2, Extl1, Stmn1, ENSMUSG00000092812, Aunip, Man1c1, Maco1, Syf2, Clic4, Rcan3, Grhl3, Il22ra1, Myom3, Pnrc2, Gale, Lypla2, Pithd1,
Eloa, E2f2, Asap3, Tcea3, Kdm1a, Tex46, Zbtb40, ENSMUSG00000085833, ENSMUSG00000101493, Gm13010, Hspg2, Usp48, Ece1, Eif4g3, Pink1, ENSMUSG00000098364, Cda, Camk2n1, Pla2g2c, Ubxn10, Rnf186, Htr6, Nbl1, Gm16287, Capzb,
Akr7a5, Slc66a1, Gm52956, Mrto4, Emc1, Aldh4a1, Mir7020, Pax7, Igsf21, Padi1, 4930515B02Rik, Padi2, Sdhb, Atp13a2, Mfap2, Crocc, ENSMUSG00000103366, Arhgef19, ENSMUSG00000048406, Tmem82, Plekhm2, Ddi2, Fhad1os1, Gm13062, Kazn,
Lrrc38, ENSMUSG00000028590, Dhrs3, Vps13d, Zfp982, Miip, Fv1, Plod1, 2510039O18Rik, Mthfr, Agtrap, Mad2l2, Fbxo6, Fbxo44, Fbxo2, Disp3, Ubiad1, Mtor, Srm, Tardbp, Casz1, Gm15969, ENSMUSG00000086606, ENSMUSG00000086740, Pex14,
Pgd, Kif1b, Ube4bos2, Ube4b, Rbp7, Lzic, Nmnat1, Ctnnbip1, Slc25a33, Spsb1, Gm13067, ENSMUSG00000082140, Eno1, 1700045H11Rik, Per3, Camta1, Thap3, Klhl21, Gm9768, Plekhg5, Espn, Hes2, Hes3, Icmt, Ajap1,
Dffb, Cep104, Lrrc47, Smim1, Megf6, Prdm16os, ENSMUSG00000086810, Ttc34, Hes5, Gm20421, Ski, Prkcz, Gabrd, Tmem52, Gnb1, Slc35e2, Cdk11b, Gm16023, Mmp23, Fndc10, Ssu72, Tmem240, 1500002C15Rik, Mxra8os, Dvl1,
C1qtnf12, Plekhn1, Noc2l, Samd11, ENSMUSG00000111895, Cdk6, Pex1, Rbm48, Krit1, Ankib1, Mterf1a, Wdr46-ps, Cyp51, Mterf1b, Fzd1, ENSMUSG00000105864, Steap1, Gm5714, Steap4, ENSMUSG00000105068, Abcb4, Crot, ENSMUSG00000099209, Gm37153, Pclo,
Gnat3, Magi2, 4921504A21Rik, Phtf2, Tmem60, Rsbn1l, A630072M18Rik, Ptpn12, Gsap, Armc10, Fbxl13, Napepld, Psmc2, Dnajc2, Reln, A930003O13Rik, Lhfpl3, ENSMUSG00000106269, Kmt2e, 5031425E22Rik, Srpk2, ENSMUSG00000088359, Gm43566, ENSMUSG00000105987, Rint1,
Tomm7, Snhg26, Nup42, Kcnh2, Asic3, Slc4a2, Fastk, Agap3, ENSMUSG00000104190, Asb10, Abcf2, Chpf2, Smarcd3, Nub1, Prkag2, Gm19088, Gm43141, ENSMUSG00000090671, ENSMUSG00000105422, Dpp6, Htr5a, Gm43611, Insig1, Gm26608, Rbm33,
9530036O11Rik, Shh, Rnf32, Mnx1, Ube3c, Il6, Tyms, Garem2, 3110082J24Rik, Cimip2c, Kcnk3, Slc35f6, Mir5625, Emilin1, Khk, Cgref1, Slc5a6, Atraid, Cad, Ucn, ENSMUSG00000107265, Ppm1g, Nrbp1, Gm9970, Krtcap3,
Slc4a1ap, Supt7l, Gm43312, Yes1, ENSMUSG00000107277, Pisd, Prr14l, Ywhah, Ctbp1, Maea, Fam53a, ENSMUSG00000097271, Slbp, ENSMUSG00000106834, Fgfr3, Nsd2, Poln, Haus3, Mxd4, Add1, Mir7036b, Slc75a1, 4930478P22Rik, ENSMUSG00000103608, Gm43377,
Trmt44, Acox3, Ablim2, Afap1, Mir7689, Sorcs2, Tbc1d14, D5Ertd579e, Bloc1s4, Gm43701, Evc2, Stk32b, Msx1, Gm20052, Stx18, Zbtb49, Lyar, Otop1, Zfp518b, Gm7854, Gm43020, Fbxl5, Gm43182, Gm42555, Gm43184,
Gm43183, Prom1, ENSMUSG00000072962, Qdpr, Fam184b, 9630001P10Rik, Ncapg, 1600023N17Rik, Slit2, Dhx15, 9230114K14Rik, Sod3, Lgi2, Gm5866, 8030423F21Rik, Sepsecs, Zcchc4, Anapc4, ENSMUSG00000077316, Sel1l3, ENSMUSG00000106808, Rbpj, Tbc1d19, Stim2, Rell1,
Tbc1d1, Fam114a1, Mir574, Klhl5, Rfc1, Ube2k, ENSMUSG00000107050, Gm26725, Uchl1, Uchl1os, Limch1, Tmem33, Gm40314, Slc30a9, Bend4, ENSMUSG00000097840, Shisa3, ENSMUSG00000106947, Atp8a1, Gm5108, Kctd8, ENSMUSG00000093129, Gnpda2, Gabrb1, ENSMUSG00000105489
